GOBP_TELOMERE_MAINTENANCE_IN_RESPONSE_TO_DNA_DAMAGE
Homo sapiens, MSigDB 2026.2.Hs, GO biological process

telomere maintenance in response to DNA damage

Exact source: GO:0043247

Members (28):
ACD, PPP1CA, ERCC1, ACTL6A, DCLRE1B, XRCC1, NBN, APEX1, RIF1, RUVBL1, TFPT, NFRKB, ERCC4, INO80C, YY1, RUVBL2, MAD2L2, CDK2, ACTR8, INO80, TERF2IP, TERF2, RTEL1, INO80D, SHLD2,
TFIP11, SHLD3, SHLD1
